# plasma membrane of growing cell tip

Organism: Nakaseomyces glabratus CBS 138
Source: Gene Ontology annotations
Aspect: cellular component
Evidence codes: IEA electronic annotation

Any plasma membrane part that is part of a growing cell tip.

Genes annotated directly (1):
- CAGL0L12144g: located in, IEA

Identifier: GO:1902929
Synonyms: growing cell tip plasma membrane part; plasma membrane part of growing cell end; plasma membrane part of growing cell tip
Parent terms: is a plasma membrane of cell tip; part of growing cell tip
